Neuronal System
Rattus norvegicus, Reactome, Enrichment Map gene sets

Identifier: R-RNO-112316.1
Note: members projected from human orthologs

Genes (329):
Grik3, Rab3a, Kcnj12, Kcnj2, Grin3a, Cacna2d3, Abcc8, Kcna5, Chrnb4, Prkaca, Slc1a1, Prkar2b, Chat, Cacng3, Slitrk5, Kcnn1, Stxbp1, Gabrb2, Chrna6, Ntrk3, Gng4, Hcn1, Il1rapl2, Grm1, Gria2,
Aldh2, Cacna1a, Camk4, Kcnma1, Kcnk4, Nlgn2, Camkk1, Ppfibp2, Kcna6, Slc5a7, Lrrtm4, Cacng8, Kcnn4, Slitrk1, Kcnj15, Kcng4, Kcnd1, Grin1, Slitrk6, Chrna4, Maoa, Il1rap, Gng8, Chrne, Kcnk18,
Gng3, Glul, Sorbs2, Naaa, Kcnk13, Kcnmb3, Chrna9, Kcns2, Adcy4, Prkar2a, Lrfn2, Kcnf1, Glra1, Cacng2, Kcns3, Kcnb2, Chrnb2, Gnai3, Kcnj3, Glra3, Cacnb3, Kcnj14, Kcnj10, Chrna2, Rps6ka6,
Rims1, Ap2m1, Shank3, Nsf, Adcy2, Grik4, Snap25, Kcnk7, Glrb, Ppfia3, Slc1a6, Slc22a2, Gnai1, Pick1, Kcns1, Nefl, Grik2, Kcnj8, Kcna7, Kcnj9, Htr3a, Lrrc7, Kcnq5, Slc18a3, Adcy5,
Grip2, Kcnk10, Dlgap2, Ppfibp1, Gnai2, Stx1a, Slc1a2, Gad1, Gja10, Prkcg, Kcna3, Gls2, Epb41l1, Apba1, Gabra2, Camk2g, Ppfia4, Rps6ka1, Slc6a1, Dlgap3, Syn2, Gabra4, Kcnh6, Syn3, Kcnj4,
Chrna7, Kcnmb2, Kcnk2, Grin2b, Chrnd, Gng10-ps1, Kcnn3, Calm3, Ptprd, Gnb3, Panx2, Gjc1, Hcn3, Kcnc4, Dlgap4, Aldh5a1, Abat, Ppfia1, Ap2a1, Mdm2, Kcnc1, Tspoap1, Grin2a, Gjd2, Kcnk16,
Hcn2, Glra2, Slc32a1, Grm5, Camk2b, Prkar1b, Kcna4, Kcnh2, Kcnj5, Kcnn2, Panx1, Kcnd2, Cacnb1, Chrna3, Kcnj1, Gabrr1, Gnb4, Camkk2, Gng7, Syn1, Adcy1, Kcnv1, Abcc9, Chrna1, Kcnk1,
Kcna2, Epb41l5, Kcnj11, Cplx1, Kcnc3, Prkacb, Lrrc4b, Arhgef9, Gabrb3, Nrxn2, Prkca, Vamp2, Kcna10, Grin2c, Kcnh3, Kcnq1, Epb41l2, Ncald, Chrna5, Hcn4, Gabbr2, Kcnv2, Chrng, Rtn3, Grik1,
Lrrtm1, Grip1, Homer2, Slc22a1, Lin7b, Dlg3, Kcnk9, Cacnb2, Flot2, Kcnh4, Cacna2d2, Ptprs, Kcnj16, Slc18a2, Gnb2, Gabrr2, Slc6a4, Slitrk3, Adcy8, Gng12, Nrxn3, Gnat3, Kcnmb1, Camk1, Gngt1,
Slitrk4, Gabrb1, Prkar1a, Adcy9, Kcnd3, Dlg4, Homer1, Gria3, Gng5, Ptprf, Slc6a13, Nrxn1, Dnajc5, Ap2a2, Prkcb, Lrrtm3, Slc1a3, Ppfia2, Flot1, Tspan7, Il1rapl1, Gabbr1, Tomt, Kcnj6, Camk2d,
Cacnb4, Rps6ka3, Rps6ka2, Nlgn3, Kcnh8, Chrnb3, Kcna1, Lrfn4, Syt1, Lrfn1, Dlg2, Kcnmb4, Gad2, Actn2, Gabra3, Dlg1, Gabra1, Epb41, Slc6a12, Lin7a, Gls, Slc38a1, Slc38a2, Kcnh7, Gabrg2,
Comt, Kcnab3, Camk2a, Adcy3, Dlgap1, Gng11, Slitrk2, Gabrg3, Cacna1b, Kcnk6, Slc6a3, Gnal, Gabrq, Lrrtm2, Gabra6, Adcy7, Cask, Kcnab1, Lrfn3, Slc1a7, Gria4, Kcng2, Slc6a11, Unc13b, Slc17a7,
Akap5, Cacna1e, Shank1, Gnb1, Gabra5, Nlgn1, Gnb5, Ap2b1, Grik5, Kcng3, Htr3b, Gria1, Kcnab2, Gabrr3, Adcy6, Kcng1, Kcnc2, Lin7c, Hspa8, Arl6ip5, Homer3, Myo6, Kcnh5, Grin2d, Kcnh1,
Ap2s1, Epb41l3, Cacng4, Kcnb1
